Organism: Xenopus tropicalis
Source: Alliance of Genome Resources disease annotations
Evidence codes: IEA electronic annotation

Associated genes (1):
- lmod2 (leiomodin 2): implicated via orthology, IEA based on LMOD2 (Hsa)

Disease: dilated cardiomyopathy 2G
A dilated cardiomyopathy that is characterized by early-onset severe dilated cardiomyopathy that progresses rapidly to heart failure in the neonatal period without evidence of intervening hypertrophy and that has material basis in homozygous or compound heterozygous mutation in the LMOD2 gene on chromosome 7q31.
Identifier: DOID:0081163
Synonyms: CMD2G; LMOD2-RELATED CONDITION
Parent terms: is a autosomal recessive disease; is a dilated cardiomyopathy
